Organism: Rattus norvegicus
Source: Alliance of Genome Resources disease annotations
Evidence codes: IEA electronic annotation

Associated genes (1):
- Man2b1 (mannosidase, alpha, class 2B, member 1): implicated via orthology, IEA based on MAN2B1 (Hsa), Man2b1 (Mmu)

Disease: alpha-mannosidosis
A lysosomal storage disease that has material basis in deficiency of the alpha-D-manosidase enzyme resulting in the impairment of cell function from a build up of complex sugars derived from glycoproteins in the lysosome.
Identifier: DOID:3413
Synonyms: alpha-D-mannosidosis; alpha mannosidase B deficiency; alpha-mannosidase deficiencies; alpha-mannosidase deficiency; alpha-Mannosidoses; alpha-mannosidosis, type I
Parent terms: is a Mannosidase Deficiency Diseases
